Cerebellar cyst
Homo sapiens, Human Phenotype Ontology gene annotations

Identifier: HP:0002350
Synonyms: Cerebellar cysts
Parent terms: is a Abnormal cerebellum morphology; is a Intracranial cystic lesion
Child terms with annotated genes: Dandy-Walker malformation (150); Retrocerebellar cyst (9)

Genes with this phenotype in their diseases (27):
- AGTPBP1 (ATP/GTP binding carboxypeptidase 1): Pontocerebellar hypoplasia type 1 (ORPHA:2254, occasional)
- B3GALNT2 (beta-1,3-N-acetylgalactosaminyltransferase 2): muscular dystrophy-dystroglycanopathy (congenital with brain and eye anomalies), type a, 11 (OMIM:615181, 2/7)
- COL3A1 (collagen type III alpha 1 chain): polymicrogyria with or without vascular-type Ehlers-Danlos syndrome (OMIM:618343)
- CRPPA (CDP-L-ribitol pyrophosphorylase A): Congenital muscular dystrophy without intellectual disability (ORPHA:370980, occasional)
- DAG1 (dystroglycan 1): muscular dystrophy-dystroglycanopathy (congenital with brain and eye anomalies), type A9 (OMIM:616538); Muscle-eye-brain disease with bilateral multicystic leucodystrophy (ORPHA:370997, frequent)
- DYNC2H1 (dynein cytoplasmic 2 heavy chain 1): asphyxiating thoracic dystrophy 3 (OMIM:613091, occasional)
- EXOSC3 (exosome component 3): Pontocerebellar hypoplasia type 1 (ORPHA:2254, occasional); pontocerebellar hypoplasia type 1B (OMIM:614678)
- EXOSC8 (exosome component 8): Pontocerebellar hypoplasia type 1 (ORPHA:2254, occasional)
- EXOSC9 (exosome component 9): Pontocerebellar hypoplasia type 1 (ORPHA:2254, occasional)
- FKRP (fukutin related protein): Congenital muscular dystrophy with cerebellar involvement (ORPHA:370959, occasional); muscular dystrophy-dystroglycanopathy type B5 (OMIM:606612); muscular dystrophy-dystroglycanopathy (congenital with brain and eye anomalies), type A5 (OMIM:613153, 1/1); 1 more
- FKTN (fukutin): Congenital muscular dystrophy without intellectual disability (ORPHA:370980, occasional); muscular dystrophy-dystroglycanopathy (congenital with brain and eye anomalies), type A, 4 (OMIM:253800)
- GMPPB (GDP-mannose pyrophosphorylase B): Congenital muscular dystrophy with cerebellar involvement (ORPHA:370959, occasional)
- LAMA1 (laminin subunit alpha 1): ataxia - intellectual disability - oculomotor apraxia - cerebellar cysts syndrome (OMIM:615960); Ataxia-intellectual disability-oculomotor apraxia-cerebellar cysts syndrome (ORPHA:370022, very frequent)
- LONP1 (lon peptidase 1, mitochondrial): Pyruvate dehydrogenase E1-alpha deficiency (ORPHA:79243, occasional)
- OFD1 (OFD1 centriole and centriolar satellite protein): orofaciodigital syndrome I (OMIM:311200, 1/7)
- PDHA1 (pyruvate dehydrogenase E1 subunit alpha 1): Pyruvate dehydrogenase E1-alpha deficiency (ORPHA:79243, occasional)
- POMGNT1 (protein O-linked mannose N-acetylglucosaminyltransferase 1 (beta 1,2-)): Congenital muscular dystrophy with cerebellar involvement (ORPHA:370959, occasional); muscular dystrophy-dystroglycanopathy (congenital with impaired intellectual development), type B, 3 (OMIM:613151); muscular dystrophy-dystroglycanopathy (congenital with brain and eye anomalies), type A3 (OMIM:253280)
- POMK (protein O-mannose kinase): Congenital muscular dystrophy with cerebellar involvement (ORPHA:370959, occasional)
- POMT1 (protein O-mannosyltransferase 1): Congenital muscular dystrophy with cerebellar involvement (ORPHA:370959, occasional); Congenital muscular dystrophy without intellectual disability (ORPHA:370980, occasional)
- POMT2 (protein O-mannosyltransferase 2): Congenital muscular dystrophy with cerebellar involvement (ORPHA:370959, occasional); muscular dystrophy-dystroglycanopathy (congenital with brain and eye anomalies), type A2 (OMIM:613150)
- SEPSECS (Sep (O-phosphoserine) tRNA:Sec (selenocysteine) tRNA synthase): Pontocerebellar hypoplasia type 2 (ORPHA:2524, very rare)
- SLC25A46 (solute carrier family 25 member 46): Pontocerebellar hypoplasia type 1 (ORPHA:2254, occasional)
- TSEN15 (tRNA splicing endonuclease subunit 15): Pontocerebellar hypoplasia type 2 (ORPHA:2524, very rare)
- TSEN2 (tRNA splicing endonuclease subunit 2): Pontocerebellar hypoplasia type 2 (ORPHA:2524, very rare)
- TSEN34 (tRNA splicing endonuclease subunit 34): Pontocerebellar hypoplasia type 2 (ORPHA:2524, very rare)
- TSEN54 (tRNA splicing endonuclease subunit 54): Pontocerebellar hypoplasia type 2 (ORPHA:2524, very rare)
- VRK1 (VRK serine/threonine kinase 1): Pontocerebellar hypoplasia type 1 (ORPHA:2254, occasional)

Further genes annotated to more specific terms (148):
AFF3 AHDC1 ALG3 AP1S2 ARID1A ARID1B ARID2 ARMC9 ASXL1 ATP6V0A2 ATP6V1A ATP6V1B2 ATP6V1E1 B4GALT1 B4GAT1 B9D1 B9D2 BCOR BLTP1 BUB1 BUB1B BUB3 C2CD3 CC2D2A CCDC22
CDC42 CDKN1C CEP120 CEP290 CEP57 CHD7 COG8 COL4A1 CPT2 CSF1R CSPP1 DDX3X DENND5A DHCR7 DOCK6 DOK7 DPF2 DPH1 DPH2 DPYSL5 DYNC2I1 DYNC2I2 EBP ESCO2 EVC
EVC2 EXOC3L2 FAR1 FGFR1 FLVCR2 FTO GeneID:105259599 GJB2 GJB6 GLDN GLI3 GPC3 GPC4 GRIA3 GRM1 GTF3C3 GTPBP2 HRAS HYLS1 IFT80 IGF2 INPP4A KCNQ1 KCNQ1OT1 KIAA0586
KIF21A KIF5A KIF7 KRAS LARGE1 MAB21L1 MAGEL2 MID1 MKS1 MTM1 MUSK MYOD1 NPHP3 NRAS NUP88 OPHN1 PDGFRB PGAP2 PHGDH PIEZO2 PIGN PLCH1 PLG PMM2 POGZ
POLR1A POLR3A POMGNT2 PPP1CB RAPSN RBMX RNF113A RPGRIP1 RPGRIP1L RXYLT1 SEMA3E SLC18A3 SLC35A2 SMARCA4 SMARCB1 SMARCC2 SMARCD1 SMARCE1 SMG9 SNX14 SOX11 SOX4 TBC1D24 TBC1D32 TCTN1
TCTN2 TCTN3 TMEM107 TMEM138 TMEM216 TMEM231 TMEM237 TMEM67 TMTC3 TRIP13 TUBA1A TUBB TXNDC15 USP9X VPS35L VPS51 WASHC5 WDR35 WDR73 WDR81 ZIC1 ZIC4 ZSWIM6
